# milk ejection reflex

Organism: Homo sapiens
Source: Gene Ontology annotations
Aspect: biological process
Evidence codes: IEA electronic annotation; ISS sequence or structural similarity

A reflex that occurs in response to suckling, beginning with a nerve impulse from a receptor in the mammary gland and ending with the ejection of milk from the gland. Signaling never reaches a level of consciousness.

Genes annotated directly (1):
- OXTR (oxytocin receptor): involved in, ISS; IEA

Identifier: GO:0060156
Synonyms: milk ejection
Parent terms: is a body fluid secretion; is a secretion by tissue; is a reflex; part of lactation
